determination of left/right asymmetry in lateral mesoderm
Canis lupus familiaris, Gene Ontology annotations

The establishment of the lateral mesoderm with respect to the left and right halves.

Identifier: GO:0003140
Parent terms: is a determination of left/right symmetry; part of lateral mesoderm development
Aspect: biological process
Evidence codes: IEA electronic annotation

Genes annotated directly (3):
- CITED2 (Cbp/p300 interacting transactivator with Glu/Asp rich carboxy-terminal domain 2): involved in, IEA
- DAND5 (DAN domain BMP antagonist family member 5): involved in, IEA
- SMO (smoothened, frizzled class receptor): involved in, IEA
